T-shaped cell during G0 to G1 transition
Schizosaccharomyces pombe, PomBase single-locus phenotype annotations

A cell morphology phenotype in which a new growth zone forms along the lateral portion of the cell (often in the middle) before septation, such that a single cell grows in the form of the letter T, when the cell undergoes transition from G0 phase to G1. Cell length is normal.

Identifier: FYPO:0005567
Synonyms: cell morphology, T shaped during G0 to G1 transition; T-shaped cell during cell cycle re-entry at G1; T-shaped cell during cell quiescence to G1 transition; T-shaped cell during exit from cell quiescence into G1; T-shaped cell during quiescence to G1 transition; T-shaped cell during recovery from quiescence following G1 arrest
Parent terms: is a T-shaped cell during recovery from quiescence

Genes whose perturbation gives this phenotype (2):
- asp1 (inositol hexakisphosphate kinase/inositol pyrophosphate synthase): asp1-D333A (amino_acid_mutation, Not assayed or wild type, microscopy) PMID:25254656
- mto1 (gamma tubulin complex linker Mto1): mto1delta (deletion, microscopy) PMID:26124291
